Organism: Mus musculus
Source: Gene Ontology annotations
Aspect: molecular function
Evidence codes: IBA biological aspect of ancestor; IDA direct assay; IEA electronic annotation; IPI physical interaction; ISO sequence orthology; ISS sequence or structural similarity

Genes annotated directly (39):
- Bad (BCL2-associated agonist of cell death): enables, IPI with Ppp2r1a (has input Ppp2r1a) PMID:12944463
- Bcl2 (B cell leukemia/lymphoma 2): enables, IDA (occurs in brain) PMID:12617961
- Cadm4 (cell adhesion molecule 4): enables, IPI with UniProtKB:Q12923 PMID:23611113
- Cd22 (CD22 antigen): enables, IPI with Ptprc PMID:12115612; IBA
- Cdh1 (cadherin 1): enables, IPI with UniProtKB:O14522 PMID:16973135
- Cdh2 (cadherin 2): enables, IPI with UniProtKB:O14522 PMID:16973135
- Cdh5 (cadherin 5): enables, IPI with UniProtKB:O14522 PMID:16973135; IBA; IEA; ISO
- Clec12a (C-type lectin domain family 12, member a): enables, ISO PMID:14739280
- Clec12b (C-type lectin domain family 12, member B): enables, ISS; IBA; ISO
- Csf1r (colony stimulating factor 1 receptor): enables, IPI with Ptpn2 PMID:16705167; ISO; IEA
- Ctnnb1 (catenin beta 1): enables, IPI with UniProtKB:O14522 PMID:16973135; IBA
- Ctnnd1 (catenin delta 1): enables, IPI with UniProtKB:O14522 PMID:16973135
- Dlg4 (discs large MAGUK scaffold protein 4): enables, ISS; ISO
- Fcrl6 (Fc receptor-like 6): enables, IPI with Ptpn11 (has input Ptpn11) PMID:17213291; ISO
- Grb2 (growth factor receptor bound protein 2): enables, IPI with Ptpro PMID:20398064
- Hsp90b1 (heat shock protein 90, beta (Grp94), member 1): enables, IEA; ISO PMID:19000834
- Ikbkb (inhibitor of kappaB kinase beta): enables, IPI with Ptpn11 (occurs in macrophage; part of cellular response to lipopolysaccharide) PMID:17954568
- Lck (lck proto-oncogene, Src family tyrosine kinase): enables, IPI with Dusp22 (occurs in T cell) PMID:24714587; IEA; ISO
- Lilrb4a (leukocyte immunoglobulin-like receptor, subfamily B, member 4A): enables, IPI with Ptpn6 PMID:10026201; IPI with Ptpn11 PMID:10026201
- Map2k7 (mitogen-activated protein kinase kinase 7): enables, IPI with UniProtKB:Q8K4T5 PMID:11959862
- Myo16 (myosin XVI): enables, IBA; ISO
- Nptxr (neuronal pentraxin receptor): enables, IPI with Ptpro PMID:15673668
- Pdlim4 (PDZ and LIM domain 4): enables, IPI with Ptpn13 PMID:15663004; IEA; ISO
- Ppme1: enables, ISS; IEA; ISO
- Ppp1r15a: enables, IDA PMID:11381086
- Ppp1r3c: enables, IPI with Ppp1ca (has input Ppp1ca) PMID:21471512
- Ppp1r3f: enables, IEA; ISO PMID:21668450
- Ppp1r3g: enables, IPI with Ppp1ca (occurs in liver; has input Ppp1ca) PMID:21471512; IPI with Ppp1cb (has input Ppp1cb) PMID:21471512
- Ppp6r1: enables, IEA; ISO PMID:16769727
- Ppp6r3: enables, IEA; ISO PMID:16769727
- Pstpip1 (proline-serine-threonine phosphatase-interacting protein 1): enables, IDA PMID:9265651
- Ros1 (Ros1 proto-oncogene, receptor tyrosine kinase): enables, IPI with UniProtKB:P29350 PMID:11266449; IEA; ISO
- Shoc2 (Shoc2, leucine rich repeat scaffold protein): enables, ISS; IEA; ISO
- Sirpa (signal-regulatory protein alpha): enables, IPI with Ptpn6 (occurs in macrophage) PMID:17954568; IPI with Ptpn11 (occurs in macrophage) PMID:17954568; ISO; IEA
- Tbk1 (TANK-binding kinase 1): enables, IPI with Ptpn11 (occurs in macrophage; part of cellular response to lipopolysaccharide) PMID:17954568
- Tprn (taperin): enables, IPI with Ptprq PMID:37952086
- Vcan (versican): enables, IPI with Ptprf (has input Ptprf) PMID:21976490
- Vrk3 (vaccinia related kinase 3): enables, IPI with Dusp3 (has input Dusp3) PMID:18035061; IEA; ISO PMID:22572157
- Ywhae (tyrosine 3-monooxygenase/tryptophan 5-monooxygenase activation protein, epsilon polypeptide): enables, IPI with PR:000045550 (has input PR:000045550) PMID:23326474

Genes annotated directly: enables, ISO; IEA (8):
- Csk (c-src tyrosine kinase)
- Egfr (epidermal growth factor receptor)
- Cfl1 (cofilin 1, non-muscle)
- Ppp1cc
- Irs2 (insulin receptor substrate 2)
- Reg1 (regenerating islet-derived 1)
- Hsp90aa1 (heat shock protein 90, alpha (cytosolic), class A member 1)
- Klre1 (killer cell lectin-like receptor family E member 1)

Genes annotated directly: enables, IEA; ISO (29):
- Ambra1 (autophagy/beclin 1 regulator 1)
- Anapc4 (anaphase promoting complex subunit 4)
- Anapc5 (anaphase-promoting complex subunit 5)
- Anapc7 (anaphase promoting complex subunit 7)
- Ap3b1 (adaptor-related protein complex 3, beta 1 subunit)
- Cdc27 (cell division cycle 27)
- Cdkn1b (cyclin dependent kinase inhibitor 1B)
- Fbxl2 (F-box and leucine-rich repeat protein 2)
- Flt4 (FMS-like tyrosine kinase 4)
- Gtf2f1 (general transcription factor IIF, polypeptide 1)
- Iqgap1 (IQ motif containing GTPase activating protein 1)
- Itga1 (integrin alpha 1)
- Kcnn4 (potassium intermediate/small conductance calcium-activated channel, subfamily N, member 4)
- Kifap3 (kinesin-associated protein 3)
- Map3k5 (mitogen-activated protein kinase kinase kinase 5)
- Mvp (major vault protein)
- Nek2 (NIMA (never in mitosis gene a)-related expressed kinase 2)
- Pik3r1 (phosphoinositide-3-kinase regulatory subunit 1)
- Pik3r2 (phosphoinositide-3-kinase regulatory subunit 2)
- Ptprt
- Rack1 (receptor for activated C kinase 1)
- Rpa2 (replication protein A2)
- Skap1 (src family associated phosphoprotein 1)
- Stat6 (signal transducer and activator of transcription 6)
- Stx17 (syntaxin 17)
- Traf2 (TNF receptor-associated factor 2)
- Traf3 (TNF receptor-associated factor 3)
- Vcp (valosin containing protein)
- Ywhaz (tyrosine 3-monooxygenase/tryptophan 5-monooxygenase activation protein, zeta polypeptide)

Genes annotated directly: enables, ISO (39):
Fcrl1 Mapk8 Fas Mark3 Ppp2ca Drd1 Pard3 Gck Akap1 Cd33 Itpr1 Ptk2 Met Ghr Jak1 Snx3 Lgals3 Jak3 Fmr1 Mapk14 Git1 Pecam1 Magi3 Siglech Pxn
Hsf4 Insr Stat3 Kat2a Dlg2 Styxl1 Ceacam1 Pparg Kif3a Eif2ak3 Ceacam2 Dlg3 Ank1 Gab2

Genes annotated directly: enables, IEA (4):
Sirpb1c, Sirpb1b, Sirpb1a, Ppp6r2

Genes annotated directly: enables, IBA; IEA; ISO (4):
- Mtmr4 (myotubularin related protein 4)
- Mtmr3 (myotubularin related protein 3)
- Mtmr9 (myotubularin related protein 9)
- Jup (junction plakoglobin)

Further genes annotated to more specific terms (73):
Lmna Nfatc1 Ppp3cb Sod1 Strn3 Mapt Adcy8 Igbp1 Ppp1r10 Sh3rf2 Akap11 Atp2b4 Adrb2 Stat1 Shc1 Ppp1r3e Phactr1 Stau1 Adissp Fer Kcnq1 Vim Cacna1b Pabir1 Ppp2r2a
Tmem225 Ppp1r3a Mfhas1 Cpd Dab2ip Ppp1r9b Strn4 Pawr Arpp19 Smtnl1 Ppp1r11 Ankle2 Grin3a Ppp1r3b Hmgcr Pirb Sphk1 Cdc5lrt8 Ppp1ca Bod1 Foxo1 Akt1 Ppp1r9a Mastl Ptpa
Cacng8 Cdc5lrt9 Slc9a1 Dynlt4 Ppp1r15b Strn Cabin1 Akap5 Akap6 Cdc5l Ptpn1 Phactr4 Rps6kb1 Slc6a3 Ppp1r3d Eif4ebp1 Gna12 Smg5 Trp53 Cttnbp2nl Cacna1c Ensa Smg7

GO term: protein phosphatase binding
Binding to a protein phosphatase.
Identifier: GO:0019903
Parent terms: is a phosphatase binding
Child terms with annotated genes: protein phosphatase 1 binding (34); protein phosphatase 2B binding (9); protein phosphatase 2A binding (41)
